regulation of immunoglobulin production
Rattus norvegicus, Gene Ontology annotations

Any process that modulates the frequency, rate, or extent of immunoglobulin production.

Identifier: GO:0002637
Synonyms: regulation of antibody production
Parent terms: is a regulation of production of molecular mediator of immune response
Regulates: regulates immunoglobulin production
Child terms with annotated genes: negative regulation of immunoglobulin production (13); positive regulation of immunoglobulin production (61); regulation of isotype switching (41); regulation of immunoglobulin production in mucosal tissue (2)
Aspect: biological process
Evidence codes: IEA electronic annotation; ISO sequence orthology

Genes annotated directly (1):
- Tnf (tumor necrosis factor): acts upstream of or within, ISO | involved in, IEA

Genes annotated directly: acts upstream of or within, ISO (8):
- Cgas (cyclic GMP-AMP synthase)
- Cd40 (CD40 molecule)
- Cd40lg (CD40 ligand)
- Trex1 (three prime repair exonuclease 1)
- Pkn1 (protein kinase N1)
- Foxp3 (forkhead box P3)
- Traf6 (TNF receptor associated factor 6)
- Traf2 (Tnf receptor-associated factor 2)

Further genes annotated to more specific terms (76):
- Aplf (aprataxin and PNKP like factor)
- Atad5 (ATPase family, AAA domain containing 5)
- Bcl6 (BCL6, transcription repressor)
- Btk (Bruton tyrosine kinase)
- C10h17orf99 (similar to human chromosome 17 open reading frame 99)
- Cd22 (CD22 molecule)
- Cd28 (Cd28 molecule)
- Cd37 (CD37 molecule)
- Cd86 (CD86 molecule)
- Clcf1 (cardiotrophin-like cytokine factor 1)
- Dnajb9 (DnaJ heat shock protein family (Hsp40) member B9)
- Ephb2 (Eph receptor B2)
- Exosc3 (exosome component 3)
- Exosc6 (exosome component 6)
- Fcgr2b (Fc gamma receptor 2B)
- Foxp1 (forkhead box P1)
- Galnt2 (polypeptide N-acetylgalactosaminyltransferase 2)
- Gpi (glucose-6-phosphate isomerase)
- Hmces (5-hydroxymethylcytosine binding, ES cell specific)
- Hpx (hemopexin)
- Ifnb1 (interferon beta 1)
- Ifng (interferon gamma)
- Il10 (interleukin 10)
- Il13 (interleukin 13)
- Il13ra1 (interleukin 13 receptor subunit alpha 1)
- Il13ra2 (interleukin 13 receptor subunit alpha 2)
- Il2 (interleukin 2)
- Il21 (interleukin 21)
- Il27ra (interleukin 27 receptor subunit alpha)
- Il33 (interleukin 33)
- Il4 (interleukin 4)
- Il4r (interleukin 4 receptor)
- Il5 (interleukin 5)
- Il6 (interleukin 6)
- Kmt5b (lysine methyltransferase 5B)
- Kmt5c (lysine methyltransferase 5C)
- Mad2l2 (mitotic arrest deficient 2 like 2)
- Mir181b1 (microRNA 181b-1)
- Mir181b2 (microRNA 181b-2)
- Mlh1 (mutL homolog 1)
- Msh2 (mutS homolog 2)
- Mzb1 (marginal zone B and B1 cell-specific protein)
- Ndfip1 (Nedd4 family interacting protein 1)
- Nsd2 (nuclear receptor binding SET domain protein 2)
- Pagr1 (Paxip1-associated glutamate-rich protein 1)
- Parp3 (poly (ADP-ribose) polymerase family, member 3)
- Paxip1 (PAX interacting protein 1)
- Phb1 (prohibitin 1)
- Phb2 (prohibitin 2)
- Pms2 (PMS1 homolog 2, mismatch repair system component)
- Prkdc (protein kinase, DNA-activated, catalytic subunit)
- Ptprc (protein tyrosine phosphatase, receptor type, C)
- Rbp4 (retinol binding protein 4)
- Rif1 (replication timing regulatory factor 1)
- RT1-A2 (RT1 class Ia, locus A2)
- Sash3 (SAM and SH3 domain containing 3)
- Shld1 (shieldin complex subunit 1)
- Shld2 (shieldin complex subunit 2)
- Shld3 (shieldin complex subunit 3)
- Siglecg (sialic acid binding Ig-like lectin G)
- Slc15a4 (solute carrier family 15 member 4)
- Stat6 (signal transducer and activator of transcription 6)
- Stx4 (syntaxin 4)
- Supt6h (SPT6 homolog, histone chaperone and transcription elongation factor)
- Tbx21 (T-box transcription factor 21)
- Tfrc (transferrin receptor)
- Tgfb1 (transforming growth factor, beta 1)
- Tlr9 (toll-like receptor 9)
- Tmbim6 (transmembrane BAX inhibitor motif containing 6)
- Tnfrsf4 (TNF receptor superfamily member 4)
- Tnfsf13 (TNF superfamily member 13)
- Tnfsf4 (TNF superfamily member 4)
- Tp53bp1 (tumor protein p53 binding protein 1)
- Xbp1 (X-box binding protein 1)
- Xcl1 (X-C motif chemokine ligand 1)
- Zpbp2 (zona pellucida binding protein 2)
